# cytoplasmic ribonucleoprotein granule

Organism: Drosophila melanogaster
Source: Gene Ontology annotations
Aspect: cellular component
Evidence codes: IBA biological aspect of ancestor; IDA direct assay; IEA electronic annotation

A ribonucleoprotein granule located in the cytoplasm.

Genes annotated directly (15):
- AGO1 (Argonaute-1): is active in, IBA
- AGO2 (Argonaute 2): is active in, IBA | located in, IEA
- Capr (Caprin): part of, IDA PMID:21068064
- CG15930 (uncharacterized protein): is active in, IDA PMID:39982762
- CG42360 (uncharacterized protein): is active in, IBA
- exu (exuperantia): located in, IDA PMID:11546740; IEA
- Fmr1 (Fragile X messenger ribonucleoprotein 1): located in, IEA | part of, IDA PMID:21068064
- fne (found in neurons): is active in, IDA (part of FBbt:00005106) PMID:36170367
- lncRNA:mimi (mimi): is active in, IDA (part of FBbt:00005106) PMID:36170367
- me31B (maternal expression at 31B): located in, IDA PMID:11546740; IEA
- otu (ovarian tumor): located in, IDA PMID:11287191
- Rbp9 (RNA-binding protein 9): is active in, IDA (part of FBbt:00005106) PMID:36170367
- Regnase-1 (Regnase 1): is active in, IBA
- stau (staufen): is active in, IDA (part of FBbt:00005106) PMID:36170367 | located in, IEA
- vas (vasa): located in, IDA PMID:24910301; IEA

Genes annotated directly: located in, IEA (22):
mxt, vret, mael, aub, 4E-T, TER94, eIF4E1, papi, Taf11, mei-P26, Dcr-2, pum, shu, spn-E, krimp, cup, Upf1, Edc3, AGO3, nanos, eIF4A, tud

Further genes annotated to more specific terms (113):
- LSm1 (Like Sm 1)
- CG34159 (uncharacterized protein)
- snRNA:U1:21D (small nuclear RNA U1 at 21D)
- snRNA:U5:63BC (small nuclear RNA U5 at 63BC)
- rig (rigor mortis)
- snRNA:U6:96Ac (small nuclear RNA U6 at 96A c)
- snRNA:U2:38ABb (small nuclear RNA U2 at 38AB b)
- CG7841 (uncharacterized protein)
- pAbp (poly(A) binding protein)
- CG4612 (uncharacterized protein)
- LSm3 (Like Sm 3)
- snRNA:U6:96Aa (small nuclear RNA U6 at 96A a)
- BoYb (Brother of Yb)
- snRNA:U5:34A (small nuclear RNA U5 at 34A)
- CG34125 (uncharacterized protein)
- snRNA:U2:38ABa (small nuclear RNA U2 at 38AB a)
- tej (tejas)
- squ (squash)
- Patr-1 (Protein associated with topo II related - 1)
- Not3 (CCR4-NOT transcription complex subunit 3)
- CG15262 (uncharacterized protein)
- La (La autoantigen-like)
- orb (oo18 RNA-binding protein)
- tral (trailer hitch)
- lin-28 (lin-28)
- sqd (squid)
- Larp4B (La-related protein 4B)
- DCP1 (Decapping protein 1)
- Pos (Poseidon)
- snRNA:U2:34ABa (small nuclear RNA U2 at 34AB a)
- snRNA:U2:34ABc (small nuclear RNA U2 at 34AB c)
- snRNA:U5:14B (small nuclear RNA U5 at 14B)
- SoYb (Sister of Yb)
- Helz (Helicase with zinc finger)
- Dis3l2 (Dis3 like 3'-5' exoribonuclease 2)
- qin (qin)
- Ge-1 (Ge-1)
- snRNA:U7 (small nuclear RNA U7)
- yps (ypsilon schachtel)
- snRNA:U5:23D (small nuclear RNA U5 at 23D)
- Rcd-1 (Required for cell differentiation 1)
- Nbr (Nibbler)
- snRNA:U5:35D (small nuclear RNA U5 at 35D)
- snRNA:U2:14B (small nuclear RNA U2 at 14B)
- snRNA:U5:38ABb (small nuclear RNA U5 at 38AB b)
- CG9344 (uncharacterized protein)
- abs (abstrakt)
- BicC (Bicaudal C)
- smg (smaug)
- DCP2 (Decapping protein 2)
- lost (lost)
- CG17768 (uncharacterized protein)
- snRNA:U1:82Eb (small nuclear RNA U1 at 82Eb)
- lncRNA:flam (flamenco)
- CG6576 (uncharacterized protein)
- Glos (Gaulos)
- lig (lingerer)
- heca (headcase)
- snRNA:U6:96Ab (small nuclear RNA U6 at 96A b)
- armi (armitage)
- Mt2 (Methyltransferase 2)
- Mov10 (Mov10 RISC complex RNA helicase)
- Gem4c (Gemin 4c)
- Kots (Kotsubu)
- Smn (survival motor neuron)
- Rga (Regena)
- gnu (giant nuclei)
- Gem3 (Gemin 3)
- bru1 (bruno 1)
- snRNA:U4:38AB (small nuclear RNA U4 at 38AB)
- Sec16 (Secretory 16)
- rin (rasputin)
- PAN3 (Poly(A) specific ribonuclease subunit PAN3)
- SNRPG (Small nuclear ribonucleoprotein G)
- Rbfox1 (RNA-binding Fox protein 1)
- gw (gawky)
- btz (barentsz)
- CG6701 (uncharacterized protein)
- pgc (polar granule component)
- Gem4b (Gemin 4b)
- piwi (P-element induced wimpy testis)
- vls (valois)
- snRNA:U5:38ABa (small nuclear RNA U5 at 38AB a)
- snRNA:U2:34ABb (small nuclear RNA U2 at 34AB b)
- snRNA:U1:95Ca (small nuclear RNA U1 at 95C a)
- bel (belle)
- snRNA:U4:39B (small nuclear RNA U4 at 39B)
- pcm (pacman)
- Hecw (Hecw ubiquitin protein ligase)
- fs(1)Yb (female sterile (1) Yb)
- Dcp-1 (Death caspase-1)
- Hel25E (Helicase at 25E)
- Snup (Snurportin)
- Atx2 (Ataxin-2)
- roq (roquin)
- Hrb27C (Heterogeneous nuclear ribonucleoprotein at 27C)
- Not1 (Not1)
- Lsm11 (Lsm11)
- Mkrn1 (Makorin 1)
- snRNA:U4:25F (small nuclear RNA U4 at 25F)
- tapas (tapas)
- Dcps (Decapping enzyme, scavenger)
- Rcd-1r (Rcd-1 related)
- Dbp80 (Dead box protein 80)
- jub (Ajuba LIM protein)
- Lsm10 (Lsm10)
- snRNA:U1:95Cc (small nuclear RNA U1 at 95C c)
- CG11263 (uncharacterized protein)
- snRNA:U1:95Cb (small nuclear RNA U1 at 95C b)
- Gem2 (Gemin 2)
- PAN2 (Poly(A)-binding protein-dependent poly(A) ribonuclease 2)
- larp (La related protein)
- Pop2 (Pop2)

Identifier: GO:0036464
Parent terms: is a ribonucleoprotein granule; part of cytoplasm
Child terms with annotated genes: P-body (49); cytoplasmic stress granule (25); P granule (35); Yb body (9); cytoplasmic U snRNP body (35); neuronal ribonucleoprotein granule (14)
